Organism: Homo sapiens
Source: Harmonizome dataset CTD Gene-Chemical Interactions
Set type: chemical
Association: gene-chemical associations by manual literature curation
Measurement: association by literature curation

Genes (13):
PARP1 NAT1 NAT2 IL2RA TNF SLCO1B1 IL2 TPM3 CCL20 CXCL1 SLCO2B1 IL1B SLCO1B3

Gene list: Mesalamine
A monohydroxybenzoic acid that is salicylic acid which is substituted by an amino group at the 5-position. (Chemical Entities of Biological Interest Ontology, CHEBI_6775)
Link: http://ctdbase.org/detail.go?type=chem&acc=D019804
